Gene list: Hodgkin Disease
Species: Homo sapiens
Database: Enrichr library DisGeNET
Set type: genes associated with a disease
Resource: https://www.disgenet.org

Genes (591):
AAGAB, ABCB1, ACE, ACOXL, ACSBG1, ACTB, ACVRL1, ADAM10, ADAM11, ADARB1, ADD1, AGER, AGO2, AHI1, AHSG, AICDA, AKT1, ALK, ALLC, ALOX15, ALOX5, ANP32B, ANXA1, ANXA5, ANXA6,
APH1A, APOC3, APOE, AR, ARHGAP24, ARHGDIB, ARHGEF7, ASCC1, ASCC2, ASXL1, ATF7IP, ATM, ATN1, B3GAT1, BAD, BAG6, BAK1, BAX, BCL10, BCL11A, BCL2, BCL2A1, BCL2L1, BCL2L11, BCL2L2,
BCL2L2-PABPN1, BCL3, BCL6, BCR, BMF, BMI1, BRCA1, BRCA2, BSG, BTK, CADM1, CALM1, CALM2, CALM3, CAMKMT, CASP10, CASP3, CBFA2T3, CCHCR1, CCL11, CCL17, CCL2, CCL20, CCL22, CCL5,
CCL8, CCND1, CCND2, CCR3, CCR4, CCR5, CCR7, CD163, CD19, CD247, CD27, CD274, CD28, CD302, CD34, CD40, CD40LG, CD44, CD68, CD70, CD79B, CD80, CD99, CDC25A, CDC25C,
CDH13, CDK2, CDKN1A, CDKN1B, CDKN2A, CDKN2B, CDKN2C, CDKN3, CDR3, CFLAR, CHEK2, CIB1, CIITA, CLEC16A, CLIP1, CLSTN2, CLTA, CLU, CNR1, COL11A2, COL14A1, COL15A1, COMMD3-BMI1, COPS5, CR2,
CRP, CSF1, CSF1R, CSF2, CSF3, CUX1, CXCL10, CXCL12, CXCL3, CXCL8, CXCL9, CXCR3, CXCR5, CYB5B, CYLD, CYP2C9, DAP, DAPK2, DCC, DCTN6, DDR1, DEXI, DIABLO, DICER1, DKC1,
DLC1, DLEC1, DPP4, DRD3, DTNB, DUSP1, E2F3, E2F6, EBAG9, EBF1, EEF1A2, EGR1, EIF2S1, EIF4E, ELANE, ELK3, ELL2, EML4, ENHO, ENPP2, EOMES, EPHA3, EPHA7, EPHB1, EPO,
ERBB2, ERG, ETFA, ETS1, ETV5, EZH2, FAS, FCER2, FCGR3A, FCGRT, FGF13, FGF2, FGFR2, FHIT, FKBP4, FLNB, FLT4, FMNL1, FOS, FOXC1, FOXD1, FOXN3, FOXO1, FOXO3, FOXP1,
FOXP3, FSCN1, FUT4, GAPDH, GAS6, GATA3, GATA3-AS1, GBX2, GCSAM, GEM, GHRH, GJB2, GLO1, GPT, GRAMD1B, GRM5, GSTA1, GSTK1, GSTM1, GSTP1, GSTT1, GTF2H4, GUCY2D, GZMB, H3P44,
HARS1, HBB, HBS1L, HCG24, HCG9, HCLS1, HDAC1, HDAC10, HDAC11, HDAC6, HDAC9, HERPUD1, HEXA, HFE, HGF, HGS, HIF1A, HIP1, HLA-A, HLA-C, HLA-DPB1, HLA-DRA, HLA-DRB4, HLA-G, HMGB1,
HMOX1, HOXB9, HPGDS, HPSE, HRNR, HTC2, HTT, ICAM1, ID2, IFI27, IFNA2, IFNG, IGFBP7, IGH, IGHV1-12, IGHV3-69-1, IGHV3OR16-7, IGK, IGKV@, IGL, IKBKE, IL10, IL11RA, IL13, IL13RA2,
IL17A, IL18, IL1A, IL1B, IL2, IL21, IL2RA, IL2RB, IL3, IL3RA, IL4, IL4R, IL5, IL6, IL6R, IL7, IL7R, IL9, IRF4, ISG20, ISL1, ITGB3, JAK1, JAK2, JUN,
JUNB, KDM4C, KDM6B, KHSRP, KIR3DL1, KIR3DL2, KIR3DS1, KIT, KL, KLF4, KLRC4-KLRK1, KLRK1, KMT2A, KRIT1, KRT19, KRT20, LAG3, LAIR1, LAMC2, LDLR, LGALS1, LINC01194, LIPC, LMO2, LOC102723407,
LOC105379528, LOC390714, LONP1, LPL, LPP, LTA, LTB, LY6G6C, LY6G6F-LY6G6D, LY75, MAGEH1, MAP1S, MAP3K7, MAP3K8, MAPK3, MAPK7, MAPKAP1, MAZ, MBD2, MC1R, MCM3AP, MDK, MDM2, MEF2A, MEF2B,
MET, MGMT, MGP, MIB1, MICA, MICB, MIR124-1, MIR146B, MIR150, MIR155, MIR155HG, MIR17, MIR17HG, MIR21, MIR26B, MITF, MIXL1, MKI67, MLH1, MMP2, MMP9, MNX1, MOK, MORC4, MPP1,
MS4A1, MSC, MSX1, MT-CO2, MTHFD2, MTHFR, MTOR, MUC1, MUTYH, MYB, MYC, NBN, NCAPH2, NCK1, NCOR2, NEDD9, NELFE, NFATC1, NFATC2, NFKB1, NFKB2, NFKBIA, NFKBIE, NGFR, NINL,
NLRP2, NME1, NOL3, NOTCH1, NPAT, NPC1, NPM1, NRAS, NXF1, OAS3, OGG1, OPCML, OTX2, P4HB, PAFAH1B1, PAX5, PBX2, PCNA, PDCD1, PDCD1LG2, PDE5A, PDGFRA, PDIA6, PDLIM7, PECAM1,
PENK, PIK3CA, PIK3CB, PIK3CD, PIK3CG, PIK3R1, PIK3R3, PIM1, PIM2, PLK1, PMEL, PML, PMS1, POLG2, POLM, PON1, POTEF, POU2AF1, POU2F2, PPIG, PPP1R1A, PRAME, PRDM1, PRH2, PRRC2A,
PRSS3, PSIP1, PSMB9, PSMD12, PSMD9, PTEN, PTGS2, PTH, PTPN1, PTPN11, PTPN2, PTPRC, PVT1, RAG1, RAG2, RANGAP1, RAPH1, RASGRF1, RASSF1, REL, RET, RHOH, RIMS2, RING1, RPS2,
RPTN, RPTOR, RTEL1, RXRA, RYBP, S100A12, SART3, SATB1, SCYL1, SDC1, SEC14L2, SELL, SERPINA5, SF3B1, SFPQ, SH2D1A, SH3GL1, SIGLEC7, SIX1, SLC12A9, SLC22A2, SLC29A1, SLC3A2, SLC40A1, SLC6A2,
SLCO6A1, SLPI, SNAP25, SND1, SOAT1, SOCS1, SOX11, SP140, SPHK1, SPI1, SPIB, SRSF5, SRY, SST, SSX1, SSX2, SSX2B, STAT1, STAT3, STAT5A, STAT5B, STAT6, STMN1, TAP1, TAP2,
TBC1D9, TBX21, TCF3, TCHHL1, TCOF1, TET2, TFRC, TGFB1, TICAM2, TIMP1, TIMP2, TLR1, TMED7, TMED7-TICAM2, TNF, TNFAIP3, TNFRSF17, TNFRSF1A, TNFRSF1B, TNFRSF4, TNFRSF6B, TNFRSF8, TNFRSF9, TNFSF10, TNFSF13,
TNFSF13B, TNFSF4, TNFSF8, TNPO1, TOP2A, TP53, TP73, TPT1, TPX2, TRA, TRAC, TRAF1, TRAF2, TRAF3, TRAF5, TRAF6, TRAJ60, TRBV20OR9-2, TSC1, UBASH3B, UBE2C, UCHL1, UCP1, UGT1A1, ULK4,
USO1, VDR, VEGFA, VEGFC, VIM, VWA7, XBP1, XIAP, XPC, XRCC1, XRCC3, YWHAE, ZAP70, ZHX1, ZHX2, ZNRD2
